# GOBP_POSITIVE_REGULATION_OF_ADENYLATE_CYCLASE_ACTIVATING_G_PROTEIN_COUPLED_RECEPTOR_SIGNALING_PATHWAY

Organism: Mus musculus
Source: MSigDB 2026.2.Mm, GO biological process

positive regulation of adenylate cyclase-activating G protein-coupled receptor signaling pathway

Members (8):
Nos1, Pomc, Crhr2, Mrap2, Mrap, Adrb1, Gsk3a, Nrxn1

Exact source: GO:0106071
